Disease: cerebral cavernous malformation 3
Species: Xenopus laevis
Database: Alliance of Genome Resources disease annotations
Description: A cerebral cavernous malformation that has material basis in mutation in the PDCD10 gene on chromosome 3q26.1.
Identifier: DOID:0060671
Synonyms: CCM3; cerebral cavernous malformations 3; PDCD10-related disorder
Parent terms: is a autosomal dominant disease; is a intellectual disability; is a Familial Cerebral Cavernous Malformation; is a Micrognathism
Evidence codes: IEA electronic annotation

Associated genes (2):
- pdcd10.S (programmed cell death 10 S homeolog): implicated via orthology, IEA based on PDCD10 (Hsa)
- pdcd10.L (programmed cell death 10 L homeolog): implicated via orthology, IEA based on PDCD10 (Hsa)
